Organism: Pseudomonas aeruginosa PAO1
Source: Gene Ontology annotations
Aspect: cellular component
Evidence codes: IBA biological aspect of ancestor

Genes annotated directly (1):
- moaD: part of, IBA

GO term: molybdopterin adenylyltransferase complex
A heterotetrameric protein complex which adenylates two molecules of the sulfur carrier subunit of the molybdopterin cofactor synthase using ATP as part of molybdopterin cofactor (Moco) biosynthesis. In E. coli the subunits are MoeB and MoaD; in human the subunits are MOCS3 and MOCS2A. Moco biosynthesis and its constituent molecules are evolutionarily conserved.
Identifier: GO:1990133
Synonyms: molybdopterin cofactor (Moco) biosynthesis adenylyltransferase complex; MPT adenylyltransferase complex
Parent terms: is a adenylyltransferase complex; part of cytosol
